DR1 (down-regulator of transcription 1)
Homo sapiens, ChEA3 tissue library, upper GI

Content: genes co-expressed with the factor in samples of this tissue

Co-expressed genes (300):
ZNF268, TNFRSF13C, KLLN, LRTM1, RP11-290O12.1, AC006509.7, PCDHB1, CACNA1A, GPM6A, RP11-93O17.2, TTC39C, SYT14, SCYL3, FADS3, COX7B, SLC2A4, USP8, RP11-179A10.2, RIC8B, SDC3, ZNF26, SRGAP1, MYOG, SULT1A1, MIA2,
NTNG1, NABP1, SCIN, GCNT4, PLA2G4C, HS3ST3B1, PPM1N, PLCE1, ZNF280B, PPARA, RP5-994D16.11, NPM1P40, DCD, ZNF397, MIMS1, SLC30A7, MIXL1, TTC19, L2HGDH, CRB1, LCMT2, RP11-229P13.2, BAP1, TRIM41, SLC3A1,
CCNI2, RP11-154D6.2, RP11-617J18.1, KLHL34, PRRG3, PGBD4, HMGN1P14, ARID3A, HEPACAM, OSBPL6, MMAB, SHOX, MIER1, RP11-325O24.5, GDPGP1, USF1, LYPD4, RP11-484L7.1, SENP7, CTD-2062F14.2, PLEKHA3, PRCP, SLX4IP, PLD5, ADAM17,
SLC13A5, RP11-24B13.2, NR6A1, ME2, RPGRIP1, SPATA17, SLITRK2, PCDHGA10, ZNF70, WIPF3, ESRRB, RP13-93L13.2, RIT1, AVL9, ARHGEF26, TPH1, GTF2IP13, RP3-455H14.1, SOCS2, GRIN2A, RPS3AP46, TRABD2A, KCNV1, APOOL, BROX,
PTEN, ATAD3C, TMTC3, ZBTB20, SPATA4, CDH6, EYA1, HTATSF1P1, ZNF414, ZNF426, TMEM106B, CARD8, LRRC69, SRGAP2B, GMFB, AC008810.1, AL135745.1, SINHCAFP3, MMS22L, SLC60A2P1, HS3ST1, PCNX2, GABBR2, FAM107A, RP11-628J14.1,
RP11-38O23.4, SENP5, DPP6, FBXL18, ZNF688, RP11-354K4.1, AC109486.1, ZNF557, SRSF6, GSTM3, ZNHIT1, FCRL5, CHST12, RNASEH2B, PLA2R1, CADPS, MSR1, CHMP3, CA14, PARD6B, RPSAP48, CDIN1, SFI1, GBP1P1, RDH11,
OR9Q1, CCDC122, ZNF121, RP11-22C8.1, NEUROD2, ZNF83, TIMM50, CTD-2299E8.1, SIX3, FBXO15, SAG, MTO1, WDR43, RP11-694O4.1, UBE2W, BICC1, KCNJ3, IREB2, REX1BD, ZNG1C, ZSWIM1, AC000367.1, GIGYF1, LMO3, RP11-749H20.3,
FAM111B, NKX3-1, SCAND2P, ATP5F1A, ORC6, MACC1, ZC3H11D, DPPA4, RP11-217O12.1, RP5-928E24.4, IL5RA, YIPF4, SPG7, PIAS2, MLLT3, WDPCP, OR4C50P, CLN5, CEP43, FAM241A, MRPS23, ZNF7, HNRNPA1P54, NOG, RIC3,
SCD5, FBXO33, ZNF100, MAB21L3, ALDH7A1, UGT2B11, BMPR1B, LPAL2, CPEB1, C15orf40, CPB1, TULP4, FGF8, RPS6P21, TMEM45A, DNTTIP2, GPR35, ERVW-1, TFDP2, FKBP9P1, MTHFD2P1, SEC63P2, PCDHA4, NCALD, HSPA4,
CYP46A1, B3GAT2, MARCHF6, ST8SIA1, LCLAT1, TTC7B, BTBD7P1, FGF12, ANKRD1, CFAP69, HLA-DQA1, ASTN2, MAFF, PTGIR, FSIP2, LRRC37A, OR2AH1P, SLC24A2, PDK1, HMGB1P32, PALS2, GOLGA8IP, RP11-113I24.1, ZNF567, RP1-290I10.2,
GJD2, MIPOL1, GPR85, ASB3, ACVR2B, GRAMD4P3, LLNLF-187D8.1, RP11-536C10.3, EIF4E, FAM231C, RGS16, EFR3B, ACBD7, XAF1, RPL7L1P3, NUDT9, KLHL7, RP11-358L22.2, RP11-433P17.1, KAT7, PDGFA, ADH6, LYZL4, VN1R8P, C2CD3,
RP11-480O10.2, AC008914.1, ATP9B, LMOD3, RPL32P28, COL8A1, KIAA1210, CCDC169, RPAP2, LINC02898, GNRHR2, OR51N1P, SRD5A1, CNTLN, KYNU, MAST4, OR8H2, PAN3, MTND1P23, TMEM212, BTN3A2, RP1-76C18.1, PSG6, MCF2L2, APOBEC3D
